# chromocenter

Organism: Drosophila melanogaster
Source: Gene Ontology annotations
Aspect: cellular component
Evidence codes: IDA direct assay

A region in which centric, heterochromatic portions from more than one chromosomes form a compact structure.

Genes annotated directly (12):
- egg (eggless): colocalizes with, IDA PMID:17500594
- piwi (P-element induced wimpy testis): located in, IDA PMID:17875665
- Su(var)205 (Suppressor of variegation 205): located in, IDA PMID:12723693; IDA PMID:12756231; IDA PMID:19487560; IDA PMID:21703449
- HP5 (Heterochromatin protein 5): located in, IDA PMID:17255947
- Atf-2 (Activating transcription factor-2): located in, IDA PMID:21703449
- msl-3 (male-specific lethal 3): located in, IDA PMID:25501352
- p53 (p53): colocalizes with, IDA PMID:25882045
- HP1b (Heterochromatin Protein 1b): located in, IDA PMID:20857302
- HP6 (Heterochromatin protein 6): located in, IDA PMID:19190990
- Lhr (Lethal hybrid rescue): located in, IDA PMID:17124320; IDA PMID:17255947
- Rif1 (Rap1 interacting factor 1): located in, IDA PMID:26022086
- HP4 (Heterochromatin protein 4): located in, IDA PMID:17255947; IDA PMID:18162556; IDA PMID:19190990

Further genes annotated to more specific terms (10):
ADD1, Dp1, e(y)3, His2Av, jumu, MED26, Orc2, Su(var)3-9, vig2, XNP

Identifier: GO:0010369
Parent terms: is a intracellular membraneless organelle
Child terms with annotated genes: polytene chromosome chromocenter (11)
